Organism: Homo sapiens
Source: ChEA3, ENCODE ChIP-seq library
Content: genes bound by the factor in one ENCODE ChIP-seq experiment

Putative targets (750):
AASDH, ABCA17P, ABCA3, ABCF2, ABT1, ACAD9, ACOX3, ADAR, ADI1, ADPGK, AFF4, AGTRAP, AIDA, AK8, AMDHD2, ANAPC2, ANGEL1, ANKRD12, ANKS1A, ANLN, AP2B1, AP5Z1, APEX1, ARFGEF2, ARHGAP12,
ARL2, ARL2-SNX15, ARMC9, ASB7, ASPSCR1, ATF1, ATF4, ATG16L1, ATG3, ATG4B, ATG5, ATG7, ATIC, ATP6V0B, ATP6V0D1, ATP6V0E1, ATP6V1C1, ATP6V1E1, ATP6V1G1, ATP6V1H, ATPAF2, ATXN1L, ATXN3, B3GALT6, B3GNT2,
BAG5, BANP, BAP1, BAX, BCL6, BDP1, BLOC1S1, BLOC1S5, BLOC1S5-TXNDC5, BMP2K, BOD1, BOLA1, BPTF, BRCA1, BROX, BSG, BUB3, BUD23, BYSL, C1D, CAHM, CAPN10, CATSPERD, CC2D1B, CCDC124,
CCDC191, CCDC59, CCDC77, CCDC86, CCDC9, CCNA2, CCNK, CCNT1, CCNT2, CCNYL1, CD164, CDCA4, CDCA8, CDK11A, CDK11B, CDK4, CDK7, CDK8, CENPP, CENPW, CEP162, CEP290, CEPT1, CFL2, CHEK1,
CHERP, CHMP1B, CHMP4A, CHMP4B, CIAO3, CIDECP1, CLCN6, CLCN7, CLEC16A, CLN3, CLPTM1L, CMTR1, CNOT1, CNPPD1, COA8, COG5, COMMD4, COMMD8, COMMD9, COPE, COPS8, COQ7, COX4I1, CRLS1, CSNK1G2,
CTC1, CTDP1, CTNNBL1, CTNS, CTSA, CTSD, CTU2, CUTA, CWC25, CWF19L1, CWF19L2, CYB5D2, CYP46A1, DCAF8, DDI2, DDX11L2, DDX49, DDX51, DEXI, DFFA, DHDDS, DHRS1, DHX35, DLAT, DLG1,
DNAAF1, DNAAF19, DNAAF5, DNAJB12, DNAJB9, DNAJC13, DNAJC19, DNAJC30, DNAJC8, DNAJC9, DNTTIP1, DOLK, DPH3, DPH5, DRAM2, DUS4L, DUSP3, DVL2, DXO, DYM, DYRK1A, DZANK1, ECD, EED, EEF2,
EFTUD2, EIF1AY, EIF1B, EIF1B-AS1, EIF2B1, EIF2S2, EIF3D, EIF3K, EIF4E, EIF4G1, ELAVL3, ELOC, ELP3, EMC3, EMC8, EPRS1, ERP29, ESF1, EXOSC9, FAF1, FAHD1, FAM149B1, FANCD2, FBXL9P, FBXO45,
FBXW7, FBXW9, FDX2, FDXACB1, FDXR, FEM1A, FEN1, FKBP15, FKTN, FLCN, FNIP1, FOXRED1, FOXRED2, G6PC3, GAA, GABARAP, GALNS, GAN, GATB, GATC, GATD1, GET3, GET4, GGA2, GGCX,
GHITM, GIT2, GLA, GLOD4, GLYR1, GNA13, GNB2, GNPDA1, GNPTG, GNS, GPALPP1, GPKOW, GPSM2, GRN, GTF2A1, GTF2H1, GTF2H3, GTPBP10, GUF1, GUSB, HACL2, HAGH, HAUS5, HAX1, HBS1L,
HCFC1R1, HDAC4, HDLBP, HELQ, HEMK2, HERPUD1, HEXA, HINFP, HMGN2, HMGXB3, HMOX1, HNRNPH2, HNRNPM, HOXA4, HPS1, HPS4, HPS5, HSD11B1L, HSDL1, HSF2BP, HSPBAP1, HSPD1, HSPE1, HSPE1-MOB4, IDH3B,
IFT74, IGF2R, ILF3, IP6K1, IPO11, IRF9, IRGQ, ITFG1, ITFG2, KAT5, KDM4C, KDM5A, KIAA1143, KIAA2013, KIF15, KIFBP, KLC4, KLF10, KLF11, KLHDC4, KLHDC9, KLHL12, KLHL22, KMT2A, KPNA3,
KPTN, LACTB2, LAMP1, LAMTOR1, LARP7, LEO1, LINC00652, LINS1, LMF2, LMNB1, LNPK, LONP1, LPIN2, LPXN, LRRC14, LRRC37A3, LRRC40, LZTFL1, MAFG, MAGOH, MAGOHB, MAP2K1, MAP3K7, MAP4K1, MAPRE1,
MARCHF8, MARF1, MARVELD2, MATCAP2, MAX, MCOLN1, MCRIP1, MED13, MED20, MED27, MED28, MED6, MED9, MFN2, MFSD1, MFSD11, MIEN1, MILIP, MIMS1, MIOX, MIPEP, MIR1282, MIR3917, MIR4453, MIR4453HG,
MIR4727, MIR484, MIR564, MIR611, MIR636, MITD1, MLX, MMS19, MOB2, MORC2, MORF4L1, MRFAP1, MRFAP1L1, MRM3, MRPL15, MRPL2, MRPL30, MRPL36, MRPL4, MRPL55, MRPS15, MRPS18C, MRRF, MTCH1, MTHFR,
MTHFSD, MYO9A, MZT2B, N4BP1, NAA30, NAA40, NAGPA, NAPA, NARF, NARS1, NBR2, NCAPH2, NCOA5, NDE1, NDUFA10, NDUFB6, NDUFS6, NEK2, NEU1, NEURL2, NEURL4, NFX1, NOC4L, NOL10, NOL6,
NOL8, NOLC1, NPHP1, NPL, NPTN, NRAS, NRDC, NSMCE2, NSUN2, NTHL1, NUBPL, NUDT9, NUFIP1, NUP153, NUP188, NUP214, ODAD4, OR2A14, ORMDL3, OSGEP, OXNAD1, PABIR1, PAK1IP1, PANK3, PCOTH,
PDCD6IP, PDK2, PDPR, PDSS2, PEF1, PELP1, PFAS, PGBD4, PHC3, PHF12, PHF7, PHKB, PI4KA, PIAS4, PIGG, PIGU, PINX1, PIP4P1, PKN2, PLAA, PLD3, PLEKHH3, PLIN2, POLDIP2, POLR1F,
POLR3F, POP1, POP4, PPCS, PPIG, PPIL4, PPP1R27, PPP2R3B, PPP2R3C, PPP5C, PRDX6, PRELID1, PRKAR1B, PRMT3, PRORP, PRPF3, PRPF31, PRRC2C, PSMB2, PSMB6, PTPDC1, PTPN11, PURB, PWP1, QKI,
QTRT1, QTRT2, RAB21, RAB24, RAB29, RAB35, RAB3GAP2, RABEP1, RAD18, RAD23A, RAD50, RAD52, RAD9A, RALGAPA1, RANBP1, RANBP6, RBM15B, RBM17, RBM18, RBM33, RBM42, RCAN1, RCBTB1, RCCD1, RECQL4,
RECQL5, RETREG2, REV1, RHEBL1, RIDA, RLF, RMDN3, RMND1, RNASEH1, RNASEH1-DT, RNASEK, RNF139, RNF166, RNH1, RNMT, RPA1, RPIA, RPL13A, RPL13AP5, RPL18, RPL19, RPL23, RPL8, RPLP2, RPP14,
RPS16, RPS6KB2, RPS8, RPUSD4, RRAGB, RRAGC, RRAS, RRM1, RRP1, RRP1B, SAE1, SAP30BP, SCAF1, SCAMP3, SCARNA27, SCFD2, SCO2, SDF4, SEC11C, SEPTIN2, SEPTIN7P2, SETD3, SF3B1, SF3B5, SGO1,
SGTA, SHPK, SIK3, SIRAL1, SIRT1, SKAP2, SLC16A13, SLC25A10, SLC25A13, SLC25A16, SLC25A38, SLC25A46, SLC25A6, SLC31A1, SLC35A5, SLC35B2, SLC35E1, SLC36A1, SLC37A3, SLC38A7, SLC49A4, SLC60A2, SLC7A11, SMCR8, SMPD4,
SMYD4, SNAP29, SNORA21, SNORA50C, SNORA52, SNORD104, SNORD46, SNORD55, SNRNP48, SNRPA, SNRPC, SOCS5, SPATA2L, SPCS2, SPHK2, SPNS1, SPPL3, SPRYD4, SPTLC1, SRD5A1, SRPRA, SRRD, SRSF11, SRSF2, SSNA1,
SSR3, SSU72, STK25, STMN1, STRADB, SUB1, SUMF1, SUPV3L1, SYNGAP1, SYNRG, TAF11, TAF5, TBC1D20, TBCEL, TBK1, TBL3, TDG, TFB1M, TFPT, THAP4, THAP5, THAP8, THOC6, THOP1, THRAP3,
THUMPD1, TIGD6, TIMM13, TMEM116, TMEM131, TMEM147, TMEM208, TMEM237, TMEM42, TMTC3, TNKS2, TNPO2, TOM1, TOMM6, TOMM7, TOP3A, TPP1, TRAK2, TRAPPC2L, TRAPPC5, TRAPPC8, TRIAP1, TRIM11, TRIM37, TRMT2A,
TRMT44, TRMT61B, TRPC4AP, TRPM7, TRUB1, TSC2, TSEN2, TSFM, TSN, TTI2, TTLL5, TUBGCP6, TUG1, TXNIP, TXNL1, U2AF1, U2AF2, UBAC1, UBAP2, UBAP2L, UBE2B, UBE2Q1, UBE4A, UBN1, UBQLN1,
UBTD1, UBXN1, USP14, USP20, UTP20, UTP25, UVRAG, VGF, VMA12, VPS11, VPS26A, VPS33A, VPS41, VPS50, WASHC2A, WASHC2C, WASHC2EP, WASHC4, WASHC5, WBP2, WDR4, WDR53, WDR6, WDR62, WDR7,
WDR75, WFDC3, WWP2, XKR9, XRRA1, YBX1, YPEL5, ZBED6, ZBTB40, ZC3H11A, ZC3H15, ZC3H18, ZC3H3, ZEB1, ZEB1-AS1, ZFAND2A, ZFP64, ZFP91, ZFP91-CNTF, ZFYVE26, ZFYVE28, ZMAT2, ZMYM6, ZMYND12, ZNF133,
ZNF140, ZNF143, ZNF2, ZNF26, ZNF268, ZNF292, ZNF318, ZNF367, ZNF426, ZNF503, ZNF503-AS2, ZNF507, ZNF576, ZNF614, ZNF721, ZNF76, ZNF778, ZNF789, ZNF79, ZNF805, ZNF815P, ZNF862, ZNHIT6, ZZEF1, ZZZ3

Experiment (factor, cell type, genome): ATF3 HEPG2 HG19
